DGIdb Drug Targets 2026
Organism: Homo sapiens
Source: Harmonizome
Sets of proteins targeted by drugs by data aggregation

HYDROXYZINE HYDROCHLORIDE: HRH1
GLASDEGIB MALEATE: SMO
MS8535: SPIN1
AZD-1236: MMP12, MMP9
LARGE NEUROMEDIN N: NTSR1
FONDAPARINUX: SERPINC1, F10
  A synthetic pentasaccharide which, apart from the O-methyl group at the reducing end of the molecule, consists of monomeric sugar units which are identical to a sequence of five monomeric sugar units that can be isolated after either chemical or enzymatic cleavage of the polymeric glycosaminoglycans heparin and heparan sulfate. (Chemical Entities of Biological Interest Ontology, CHEBI_61033)
(-)-USNIC ACID: CYP2C9
IFINATAMAB DERUXTECAN: CD276
ATOVAQUONE: MT-CYB, NFE2L2
[14C]HISTIDINE: SLC38A5, SLC15A3, SLC15A4
COMPOUND 25E [PMID: 25875054]: QRFPR
ALBINTERFERON ALFA-2B: IFNA2, IFNAR2, IFNAR1
BMS-986120: F2RL3
BCL-2 INHIBITOR: KRAS
LINZAGOLIX: GNRHR
COMPOUND 39 [PMID: 23623673]: LTC4S, PTGES
EFTILAGIMOD ALFA: LAG3
IMC-EB10: FLT3
NALDEMEDINE TOSYLATE: OPRM1
SECRETIN SYNTHETIC PORCINE: SCTR
JNJ-38877605: MET
IODINE: ESR1
DEOXYSAPPANONE B TRIMETHYL ETHER: CYP3A4
[3H]ACETYLCHOLINE: CHRM5, CHRM4, CHRM2, CHRM3, CHRM1
MILRINONE: PDE2A, PDE3A, PDE3B, PDE4A, PDE5A
  A member of the class of bipyridines that is 2-pyridone which is substituted at positions 3, 5, and 6 by cyano, pyrid-4-yl, and methyl groups, respectively. It is used (particularly intravenously, as the lactate) for the short-term management of severe heart failure. (Chemical Entities of Biological Interest Ontology, CHEBI_50693)
MOTEXAFIN LUTETIUM: KLK3
FLUORANTHENE: HSD17B10, NFE2L2
  An ortho- and peri-fused polycyclic arene consisting of a naphthalene and benzene unit connected by a five-membered ring. (Chemical Entities of Biological Interest Ontology, CHEBI_33083)
[125I]CATHEPSIN G (HUMAN): FPR1
COMPOUND (±)-2 [PMID: 41108282]: STAT5A
CINNAMIC ACID: HCAR2
  A monocarboxylic acid that consists of acrylic acid bearing a phenyl substituent at the 3-position. It is found in Cinnamomum cassia. (Chemical Entities of Biological Interest Ontology, CHEBI_27386)
